# Feingold syndrome

Organism: Homo sapiens
Source: Harmonizome dataset ClinVar Gene-Phenotype Associations
Set type: phenotype
Association: gene-phenotype associations by crowd-sourced curation
Measurement: genetic association by literature curation

Feingold syndrome (FS), also known as oculo-digito-esophageal-duodenal (ODED) syndrome, is a rare inherited malformation syndrome characterized by microcephaly, short stature and numerous digital anomalies and is comprised of two subtypes: FS type 1 (FS1) and FS type 2 (FS2) (see these terms). FS1 is by far the most common form while FS2 has only been reported in 3 patients and has the same clinical characteristics as FS1, apart from the absence of gastrointestinal atresia and short palpebral fissures. (Orphanet Rare Disease Ontology, Orphanet_1305)

Genes (1):
- MYCN (MYCN proto-oncogene, bHLH transcription factor)

Link: http://www.omim.org/entry/164280
